Organism: Homo sapiens
Source: miEAA, miRTarBase mature

microRNAs (4):
hsa-miR-122-5p, hsa-miR-335-5p, hsa-miR-422a, hsa-miR-92a-3p

microRNA set: CYP7A1
